# PNU109291

Organism: Homo sapiens
Source: Probes & Drugs

Targets (6):
- HTR1D (5-hydroxytryptamine receptor 1D): cellular pActivity 9.05
- DRD2 (dopamine receptor D2): biochemical pActivity 6.62
- DRD4 (dopamine receptor D4): biochemical pActivity 5.43
- HTR2A (5-hydroxytryptamine receptor 2A): biochemical pActivity 6.78
- HTR1B (5-hydroxytryptamine receptor 1B): cellular pActivity 5.24
- HTR1A (5-hydroxytryptamine receptor 1A): biochemical pActivity 5.96
